Short stature-pituitary and cerebellar defects-small sella turcica syndrome
Homo sapiens, Orphanet rare diseases and associated genes

Short stature-pituitary and cerebellar defects-small sella turcica syndrome is characterised by short stature, anterior pituitary hormone deficiency, small sella turcica, and a hypoplastic anterior hypophysis associated with pointed cerebellar tonsils. It has been described in three generations of a large French kindred. Ectopia of the posterior hypophysis was observed in some patients. The syndrome is transmitted as a dominantly inherited trait and is caused by a germline mutation within the LIM-homeobox transcription factor LHX4 gene (1q25).

Identifier: ORPHA:85442
Parent terms: is a Disease associated with non-acquired combined pituitary hormone deficiency

Associated genes (1):
- LHX4 (LIM homeobox 4): disease-causing germline mutation(s), PMID:11567216
